# (R)-lipoic acid

Organism: Homo sapiens
Source: Harmonizome dataset HMDB Metabolites of Enzymes
Set type: metabolite
Association: protein-metabolite associations by manual literature curation
Measurement: association by literature curation

The (R)-enantiomer of lipoic acid. A vitamin-like, C8 thia fatty acid with anti-oxidant properties. (Chemical Entities of Biological Interest Ontology, CHEBI_30314)

Genes (8):
- DBT (dihydrolipoamide branched chain transacylase E2)
- DLAT (dihydrolipoamide S-acetyltransferase)
- DLST (dihydrolipoamide S-succinyltransferase)
- GCSH (glycine cleavage system protein H)
- LIPT1 (lipoyltransferase 1)
- OXSM (3-oxoacyl-ACP synthase, mitochondrial)
- PDHX (pyruvate dehydrogenase complex component X)
- POR (cytochrome p450 oxidoreductase)

Link: http://www.hmdb.ca/metabolites/HMDB01451
